mitochondrial alanyl-tRNA aminoacylation
Macaca mulatta, Gene Ontology annotations

The process of coupling alanine to alanyl-tRNA in a mitochondrion, catalyzed by alanyl-tRNA synthetase. In tRNA aminoacylation, the amino acid is first activated by linkage to AMP and then transferred to either the 2'- or the 3'-hydroxyl group of the 3'-adenosine residue of the tRNA.

Identifier: GO:0070143
Parent terms: is a alanyl-tRNA aminoacylation; is a tRNA aminoacylation for mitochondrial protein translation
Aspect: biological process
Evidence codes: IEA electronic annotation

Genes annotated directly (1):
- AARS2 (alanyl-tRNA synthetase 2, mitochondrial): involved in, IEA
